# cone-rod dystrophy 21

Organism: Homo sapiens
Source: Rat Genome Database disease ontology annotations
Evidence codes: IAGP association of genotype and phenotype; ISS sequence or structural similarity

A cone-rod dystrophy that has material basis in homozygous or compound heterozygous mutation in the DRAM2 gene on chromosome 1p13.

Genes annotated directly (1):
- DRAM2 (DNA damage regulated autophagy modulator 2): IAGP from ClinVar; IAGP from OMIM; IAGP from ClinVar PMID:25741868; 3 more

Identifier: DOID:0081447
Synonyms: CORD21; DRAM2-RELATED DISORDER
Parent terms: is a cone-rod dystrophy; is a autosomal recessive disease
